non-syndromic X-linked intellectual disability ARX-related
Xenopus laevis, Alliance of Genome Resources disease annotations

A non-syndromic X-linked intellectual disability characterized by moderate to profound intellectual disability with variable additional features that has material basis in hemizygous mutation in ARX on chromosome Xp21.3.

Identifier: DOID:0112021
Synonyms: ARX-related intellectual disability; INTELLECTUAL DISABILITY, X-LINKED, WITH OR WITHOUT SEIZURES, ARX-RELATED; MRX29; MRX32; MRX33; MRX38
Parent terms: is a non-syndromic X-linked intellectual disability; is a X-linked recessive disease
Evidence codes: IEA electronic annotation

Associated genes (2):
- arx.L (aristaless related homeobox L homeolog): implicated via orthology, IEA based on ARX (Hsa)
- arx.S (aristaless related homeobox S homeolog): implicated via orthology, IEA based on ARX (Hsa)
